Organism: Aspergillus nidulans FGSC A4
Source: Gene Ontology annotations
Aspect: molecular function
Evidence codes: IBA biological aspect of ancestor; IEA electronic annotation

Genes annotated directly (2):
- nop58 (RNA-processing protein NOP58): enables, IEA
- ANIA_03953 (RNP domain protein): enables, IBA

Further genes annotated to more specific terms (17):
ANIA_00109, ANIA_05779, slt11, ANIA_01468, ANIA_01408, ANIA_00767, cwc2, ANIA_10963, ANIA_08001, LSM4, ANIA_06903, lea1, prp8, LSM3, rse1, AN1951, ANIA_01319

GO term: snRNA binding
Binding to a small nuclear RNA (snRNA).
Identifier: GO:0017069
Synonyms: small nuclear RNA binding
Parent terms: is a RNA binding
Child terms with annotated genes: U6 snRNA binding (5); U1 snRNA binding (4); U2 snRNA binding (7); U4 snRNA binding (2); U5 snRNA binding (2)
